Organism: Homo sapiens
Source: Harmonizome dataset GO Molecular Function Annotations 2023
Set type: molecular function
Association: gene-molecular function associations from curated gene annotations
Measurement: association by literature curation

Genes (81):
MVB12B, SHARPIN, USP25, MDM2, DHX16, TSG101, NUP62, SQSTM1, PRKN, UBXN7, USP5, DNAAF10, ILRUN, RAE1, WDR48, CKS1B, FAF2, RBCK1, RNFT1, DDI2, TNFAIP3, UBAP1, TOLLIP, BIRC2, UCHL1,
SMAD3, OTUB1, PLAA, TRIM32, RNF185, UBXN10, BUB3, RNF19B, OTULINL, UBAP1L, NBR1, NPLOC4, USP16, UBXN2A, CKS2, ASCC2, RAD23B, FAF1, UBE2N, SPRTN, RNF168, FBXW7, USPL1, CXCR4, RNF31,
USP33, MVB12A, UBXN11, TOM1L1, HSPB1, VPS28, UBE2L6, VPS36, NSFL1C, RAD23A, FBXO7, UBE2A, N4BP1, GGA3, MARCHF7, OTUB2, NEDD4, IKBKG, MAP3K7, MARK4, HGS, UEVLD, DNAJB2, USP13, UBXN2B,
TOM1, UCHL3, UBXN8, SIRT2, UBXN1, TOP2A

Gene list: ubiquitin binding
Interacting selectively and non-covalently with ubiquitin, a protein that when covalently bound to other cellular proteins marks them for proteolytic degradation. (Gene Ontology, GO_0043130)
Link: http://amigo.geneontology.org/amigo/term/GO:0043130
